KASUMI1 HAEMATOPOIETIC AND LYMPHOID TISSUE
Homo sapiens, Enrichr library Cancer Cell Line Encyclopedia

Set type: genes highly expressed in a cancer cell line relative to other lines
Resource: https://portals.broadinstitute.org/ccle/home

Genes (294):
ABHD16B, ACP4, ADAMTS9-AS2, ADIG, AKAP4, AMER1, ANKRD60, ANKUB1, APC2, AQP7, ARID4A, ARL9, ARMH1, ART1, AVPR2, AZU1, BAHCC1, BASP1-AS1, BEND4, BMP2K, C14orf180, C1QC, C1QTNF12, C1QTNF4, C3AR1,
C3orf62, C6orf118, CACNA1S, CACNB1, CACNB4, CACNG7, CARMIL3, CCDC27, CCDC38, CCDC7, CCL27, CCNJ, CCSAP, CD34, CD5L, CD93, CD96, CDX4, CEBPE, CFAP73, CFD, CHCT1, CIMIP6, CLEC11A, CLEC4D,
CLEC4E, CLEC5A, CLECL1, CSF3R, CTSG, CUX2, CYP46A1, CYSLTR1, DCUN1D4, DLGAP3, DNAJA2, DSPP, DYNLT5, ELANE, ENPP7, ERG, EXD3, F13B, FAM204A, FAM228A, FAM238C, FLJ90757, FRA10AC1, FSHB, FUT5,
GALNT9, GAPT, GARIN4, GARIN6, GFI1, GGTA1P, GHRL, GIMAP6, GLP1R, GNPTAB, GOT1L1, GPHA2, GPR37L1, GPR85, GRIK5, HJV, HOXD12, HYMAI, IFNA1, IFNA6, IGHV2-5, IGLON5, IGSF10, IGSF11-AS1, INKA1,
IPCEF1, IPMK, IQCF1, IRAK3, KCNJ5-AS1, KIF20B, KIT, KLHL10, KRABD5, KY, LAIR1, LILRA4, LINC00290, LINC00314, LINC00482, LINC00515, LINC02907, LKAAEAR1, LOC100128139, LOC100288123, LOC100505555, LOC100505659, LOC100505838, LOC100505862, LOC100505875,
LOC100505976, LOC100505983, LOC100506014, LOC100506231, LOC100506262, LOC100506418, LOC100506425, LOC100506553, LOC100506558, LOC100506642, LOC100506679, LOC100506769, LOC100506776, LOC100506790, LOC100506882, LOC100506999, LOC100507146, LOC100507419, LOC100507630, LOC100507654, LOC100652874, LOC116437, LOC145694, LOC219731, LOC283875,
LOC284600, LOC285548, LOC285768, LOC286467, LOC348761, LOC646627, LOC729296, LOC84931, LRTM2, LYL1, LYST, M1AP, MAGI1-IT1, MAML3, MATK, MATN1, MBLAC2, METTL8, MIR646HG, MKRN7P, MLC1, MNDA, MPO, MSS51, MYADML2,
MYBPC3, MYO15B, MYORG, NLRC4, NMUR1, NRXN2, NXF5, ONECUT3, OR2F1, P2RY13, PARP8, PCDHGB6, PCF11, PDHA2, PHF7, PLAC8L1, PLEK, POU3F4, PPP1R3F, PRB1, PRB3, PRDM9, PRTN3, QTGAL, RAB37,
RAB6B, RANBP2, RAX2, RBMY3AP, RNASE2, RNASE2CP, RNASE3, RNF175, RP11-165H20.1, RPL27A, RPL31, RUNX1T1, SAMSN1, SCARNA17, SCT, SDCCAG8, SEMA3G, SEMG2, SHANK1, SHISAL2A, SIGLEC5, SIRPB2, SLC16A8, SLC22A16, SLC22A6,
SLC25A47, SLC25A53, SLC26A1, SLC35E2A, SLC52A1, SMCO1, SMCR5, SNORA74A, SNORD8, SPAG8, SPATA31F2P, SPPL2C, SRD5A3, SRP72, ST18, STYXL2, SVOPL, SYCP3, TAC4, TAS2R4, TBXA2R, TCAM1P, TEKT1, TESMIN, TET1,
TEX13A, TEX35, TIAL1, TKTL2, TLR2, TM6SF2, TMC1, TMEM106A, TMEM272, TMIGD2, TNFSF13B, TNXB, TP53TG5, TPPP2, TPTE2P6, TRAV8-3, TRH, TRIM40, TRIM65, TSPEAR-AS1, TSPOAP1, TTLL2, UCN3, VRTN, VSIG4,
VWA3A, VWCE, WDR11, WIPF3, WWTR1-AS1, XAGE3, XK, XYLB, ZBTB20-AS1, ZDHHC11, ZFP14, ZMAT1, ZNF267, ZNF37A, ZNF485, ZNF555, ZNF662, ZNF683, ZNF80
